Organism: Homo sapiens
Source: Enrichr library Elsevier Pathway Collection
Set type: genes taking part in a curated pathway
Resource: http://www.transgene.ru/disease-pathways/

Genes (13):
- BGLAP (bone gamma-carboxyglutamate protein)
- PTH1R (parathyroid hormone 1 receptor)
- E2F1 (E2F transcription factor 1)
- MYC (MYC proto-oncogene, bHLH transcription factor)
- CREB1 (cAMP responsive element binding protein 1)
- SP7 (Sp7 transcription factor)
- TNFSF11 (TNF superfamily member 11)
- GNAS (GNAS complex locus)
- PTH (parathyroid hormone)
- IBSP (integrin binding sialoprotein)
- CTNNB1 (catenin beta 1)
- RUNX2 (RUNX family transcription factor 2)
- TNFRSF11B (TNF receptor superfamily member 11b)

Gene set: Osteoblast Dysfunction in Hypoparathyroidism
